# Focal Seizures, Afebril

Organism: Homo sapiens
Source: Harmonizome dataset DisGeNET Gene-Disease Associations
Set type: disease
Association: gene-disease associations curated from genetic association studies
Measurement: genetic association by data aggregation from genome-wide association and other genetic association studies

Genes (25):
TUBB3 NEUROD2 STXBP1 SRPX2 GABRG2 MTOR FA2H SIK1 POLR3A ARX PRRT2 SCN2A KCNA1 GRIN2A TRIM8 SLC12A3 CLCNKB CASK CDKL5 GNAO1 PIGP PNKP PIGQ PCDH19 SLC25A22

Link: https://www.disgenet.org/browser/0/1/0/C4049830
